# Seborrheic dermatitis

Organism: Homo sapiens
Source: Human Phenotype Ontology gene annotations

Seborrheic dermatitis is a form of eczema which is closely related to dandruff. It causes dry or greasy peeling of the scalp, eyebrows, and face, and sometimes trunk.

Genes with this phenotype in their diseases (28):
- BTD (biotinidase): biotinidase deficiency (OMIM:253260)
- ARVCF (ARVCF delta catenin family member): 22q11.2 deletion syndrome (ORPHA:567, frequent)
- GP1BB (glycoprotein Ib platelet subunit beta): 22q11.2 deletion syndrome (ORPHA:567, frequent)
- TKT (transketolase): Transketolase deficiency (ORPHA:488618, occasional)
- SPINK5 (serine peptidase inhibitor Kazal type 5): Netherton syndrome (OMIM:256500, 2/2)
- COMT (catechol-O-methyltransferase): 22q11.2 deletion syndrome (ORPHA:567, frequent)
- TMC8 (transmembrane channel like 8): Inherited epidermodysplasia verruciformis (ORPHA:302, very frequent)
- PIK3CA (phosphatidylinositol-4,5-bisphosphate 3-kinase catalytic subunit alpha): Hemihyperplasia-multiple lipomatosis syndrome (ORPHA:276280, occasional)
- RREB1 (ras responsive element binding protein 1): 22q11.2 deletion syndrome (ORPHA:567, frequent)
- ZNF750 (zinc finger protein 750): seborrhea-like dermatitis with psoriasiform elements (OMIM:610227)
- TRAF3IP2 (TRAF3 interacting protein 2): candidiasis, familial, 8 (OMIM:615527, 2/2)
- JMJD1C (jumonji domain containing 1C): 22q11.2 deletion syndrome (ORPHA:567, frequent)
- AIP (AHR interacting HSP90 co-chaperone): Acromegaly (ORPHA:963, very frequent)
- IL7 (interleukin 7): Inherited epidermodysplasia verruciformis (ORPHA:302, very frequent)
- UFD1 (ubiquitin recognition factor in ER associated degradation 1): 22q11.2 deletion syndrome (ORPHA:567, frequent)
- SEC24C (SEC24 homolog C, COPII component): 22q11.2 deletion syndrome (ORPHA:567, frequent)
- SLCO2A1 (solute carrier organic anion transporter family member 2A1): hypertrophic osteoarthropathy, primary, autosomal recessive, 2 (OMIM:614441, 5/7); hypertrophic osteoarthropathy, primary, autosomal dominant (OMIM:167100, 2/2); Pachydermoperiostosis (ORPHA:2796, very frequent)
- MCCC2 (methylcrotonyl-CoA carboxylase subunit 2): 3-methylcrotonyl-CoA carboxylase 2 deficiency (OMIM:210210)
- HPGD (15-hydroxyprostaglandin dehydrogenase): hypertrophic osteoarthropathy, primary, autosomal recessive, 1 (OMIM:259100); Pachydermoperiostosis (ORPHA:2796, very frequent)
- GPR101 (G protein-coupled receptor 101): Acromegaly (ORPHA:963, very frequent)
- SLC39A7 (solute carrier family 39 member 7): agammaglobulinemia 9, autosomal recessive (OMIM:619693, 1/6)
- CARMIL2 (capping protein regulator and myosin 1 linker 2): severe combined immunodeficiency due to CARMIL2 deficiency (OMIM:618131, 1/6)
- HIRA (histone cell cycle regulator): 22q11.2 deletion syndrome (ORPHA:567, frequent)
- RBM8A (RNA binding motif protein 8A): thrombocytopenia-absent radius syndrome (OMIM:274000)
- CIB1 (calcium and integrin binding 1): Inherited epidermodysplasia verruciformis (ORPHA:302, very frequent)
- TBX1 (T-box transcription factor 1): 22q11.2 deletion syndrome (ORPHA:567, frequent); DiGeorge syndrome (OMIM:188400, 27/78)
- PIGA (phosphatidylinositol glycan anchor biosynthesis class A): multiple congenital anomalies-hypotonia-seizures syndrome 2 (OMIM:300868, occasional); NEURODEVELOPMENTAL DISORDER WITH EPILEPSY AND HEMOCHROMATOSIS (OMIM:301072, 4/6)
- TMC6 (transmembrane channel like 6): Inherited epidermodysplasia verruciformis (ORPHA:302, very frequent)

Further genes annotated to more specific terms (1):
- C5 (complement C5)

Identifier: HP:0001051
Synonyms: Seborrhea; Seborrheic eczema
Parent terms: is a Eczematoid dermatitis
Child terms with annotated genes: Generalized seborrheic dermatitis (1)
